# negative regulation of developmental growth

Organism: Homo sapiens
Source: Harmonizome dataset GO Biological Process Annotations 2023
Set type: biological process
Association: gene-biological process associations from curated gene annotations
Measurement: association by literature curation

Any process that stops, prevents, or reduces the frequency, rate or extent of developmental growth. (Gene Ontology, GO_0048640)

Genes (32):
- WWC3 (WWC family member 3)
- PTEN (phosphatase and tensin homolog)
- MT3 (metallothionein 3)
- ULK1 (unc-51 like autophagy activating kinase 1)
- FGF13 (fibroblast growth factor 13)
- MAP2 (microtubule associated protein 2)
- CDKN1B (cyclin dependent kinase inhibitor 1B)
- PTPRS (protein tyrosine phosphatase receptor type S)
- SEMA3G (semaphorin 3G)
- PTCH1 (patched 1)
- KIAA0319 (KIAA0319)
- SLC6A4 (solute carrier family 6 member 4)
- DCC (DCC netrin 1 receptor)
- GDF15 (growth differentiation factor 15)
- FGFR3 (fibroblast growth factor receptor 3)
- OSTN (osteocrin)
- CDKN1A (cyclin dependent kinase inhibitor 1A)
- MYOZ1 (myozenin 1)
- CDKL3 (cyclin dependent kinase like 3)
- ULK2 (unc-51 like autophagy activating kinase 2)
- DUSP10 (dual specificity phosphatase 10)
- BBS2 (Bardet-Biedl syndrome 2)
- WWC1 (WW and C2 domain containing 1)
- TRIM46 (tripartite motif containing 46)
- RNF6 (ring finger protein 6)
- RTN4R (reticulon 4 receptor)
- MSTN (myostatin)
- DIP2B (DIP2 acetate--CoA ligase B (putative))
- WWC2 (WW and C2 domain containing 2)
- RTN4 (reticulon 4)
- MAG (myelin associated glycoprotein)
- NKD1 (NKD inhibitor of Wnt signaling pathway 1)

Link: http://amigo.geneontology.org/amigo/term/GO_0048640
